# MP_ABNORMAL_ABDOMINAL_LYMPH_NODE_MORPHOLOGY

Organism: Mus musculus
Source: MSigDB 2026.2.Mm, Mammalian Phenotype Ontology

any structural anomaly of the visceral glands that are located in the abdomen

Members (49):
- Angptl4 (angiopoietin-like 4)
- Birc3 (baculoviral IAP repeat-containing 3)
- Bpi (bactericidal permeablility increasing protein)
- C9orf72 (C9orf72, member of C9orf72-SMCR8 complex)
- Ccl25 (C-C motif chemokine ligand 25)
- Ccr9 (C-C motif chemokine receptor 9)
- Cebpb (CCAAT/enhancer binding protein beta)
- Cyp19a1 (cytochrome P450, family 19, subfamily a, polypeptide 1)
- F2r (coagulation factor II thrombin receptor)
- Foxp3 (forkhead box P3)
- Ifng (interferon gamma)
- Ikzf1 (IKAROS family zinc finger 1)
- Il10rb (interleukin 10 receptor, beta)
- Il2 (interleukin 2)
- Il25 (interleukin 25)
- Il2rg (interleukin 2 receptor, gamma chain)
- Il6st (interleukin 6 signal transducer)
- Il7 (interleukin 7)
- Jak3 (Janus kinase 3)
- Lipa (lipase A, lysosomal acid type)
- Lta (lymphotoxin A)
- Ltb (lymphotoxin B)
- Ltbr (lymphotoxin B receptor)
- Map3k14 (mitogen-activated protein kinase kinase kinase 14)
- Nfkb2 (nuclear factor of kappa light polypeptide gene enhancer in B cells 2, p49/p100)
- Nkx2-3 (NK2 homeobox 3)
- Pik3cd (phosphatidylinositol-4,5-bisphosphate 3-kinase catalytic subunit delta)
- Pole4 (polymerase (DNA-directed), epsilon 4 (p12 subunit))
- Ppp2r5a (protein phosphatase 2, regulatory subunit B', alpha)
- Prkdc (protein kinase, DNA activated, catalytic polypeptide)
- Ptgs2 (prostaglandin-endoperoxide synthase 2)
- Rcbtb2 (regulator of chromosome condensation (RCC1) and BTB (POZ) domain containing protein 2)
- Relb (Relb proto-oncogene, NFKB subunit)
- Rnf128 (ring finger protein 128)
- Rrm2b (ribonucleotide reductase M2 B (TP53 inducible))
- Runx3 (runt related transcription factor 3)
- Ryr2 (ryanodine receptor 2, cardiac)
- S1pr3 (sphingosine-1-phosphate receptor 3)
- Sharpin (SHANK-associated RH domain interacting protein)
- Smad3 (SMAD family member 3)
- Sphk1 (sphingosine kinase 1)
- Tcirg1 (T cell, immune regulator 1, ATPase, H+ transporting, lysosomal V0 protein A3)
- Tlr4 (toll-like receptor 4)
- Tnf (tumor necrosis factor)
- Tnfrsf11a (tumor necrosis factor receptor superfamily, member 11a, NFKB activator)
- Tnfsf11 (tumor necrosis factor (ligand) superfamily, member 11)
- Tox (thymocyte selection-associated high mobility group box)
- Trp53 (transformation related protein 53)
- Txnip (thioredoxin interacting protein)

Exact source: MP:0009625
